microRNA set: somato-dendritic dopamine secretion (GO:0099123)
Species: Homo sapiens
Database: miEAA, GO Annotations indirect mature

microRNAs (3):
- hsa-miR-431-5p
- hsa-miR-4639-5p
- hsa-miR-6507-5p
